Organism: Danio rerio
Source: ZFIN single-gene phenotypes, by affected structure or process
Aspect: biological process

Genes whose perturbation gives this phenotype (2):
- gba1 (glucosylceramidase beta 1): (increased occurrence) gba1<sh391/sh391>; sh425Tg (TL) ZDB-PUB-150918-13
- pink1 (PTEN induced kinase 1): (increased process quality) pink1<sh397/sh397> ZDB-PUB-130923-1

Phenotype: microglial cell activation
The change in morphology and behavior of a microglial cell resulting from exposure to a cytokine, chemokine, cellular ligand, or soluble factor.
Identifier: GO:0001774
Parent terms: is a leukocyte activation involved in inflammatory response; is a macrophage activation; is a glial cell activation
